Set: PMC11732233-mmc1.pdf-419-TCF4_TCF4
Species: Homo sapiens
Database: Harmonizome dataset Rummagene Transcription Factor Associations 2026
Study: PMC11732233
Set type: transcription factor
Association: gene-transcription factor associations from automated text-mining of biomedical literature
Measurement: association by text-mining

Genes (42):
- SLC25A22 (solute carrier family 25 member 22)
- PGP (phosphoglycolate phosphatase)
- TFDP2 (transcription factor Dp-2)
- HIPK2 (homeodomain interacting protein kinase 2)
- RSPH14 (radial spoke head 14 homolog)
- APOL3 (apolipoprotein L3)
- PROCR (protein C receptor)
- TAB1 (TGF-beta activated kinase 1 (MAP3K7) binding protein 1)
- TCF12 (transcription factor 12)
- NRGN (neurogranin)
- SPINK2 (serine peptidase inhibitor Kazal type 2)
- TOP6BL (TOP6B like initiator of meiotic double strand breaks)
- SLCO1B3 (solute carrier organic anion transporter family member 1B3)
- GRIN2C (glutamate ionotropic receptor NMDA type subunit 2C)
- HGD (homogentisate 1,2-dioxygenase)
- CYP3A5 (cytochrome P450 family 3 subfamily A member 5)
- RHOBTB3 (Rho related BTB domain containing 3)
- NKX2-1 (NK2 homeobox 1)
- PDCD1LG2 (programmed cell death 1 ligand 2)
- TJP1 (tight junction protein 1)
- DNAJC6 (DnaJ heat shock protein family (Hsp40) member C6)
- GNA11 (G protein subunit alpha 11)
- TLE2 (TLE family member 2, transcriptional corepressor)
- POU1F1 (POU class 1 homeobox 1)
- TFAP2C (transcription factor AP-2 gamma)
- TBC1D22A (TBC1 domain family member 22A)
- KHK (ketohexokinase)
- OPRD1 (opioid receptor delta 1)
- ASPH (aspartate beta-hydroxylase)
- ESRP1 (epithelial splicing regulatory protein 1)
- CADM1 (cell adhesion molecule 1)
- ARF3 (ARF GTPase 3)
- ZNF222 (zinc finger protein 222)
- HOXC5 (homeobox C5)
- ST6GAL1 (ST6 beta-galactoside alpha-2,6-sialyltransferase 1)
- PTGDS (prostaglandin D2 synthase)
- HIVEP2 (HIVEP zinc finger 2)
- TLL2 (tolloid like 2)
- SLPI (secretory leukocyte peptidase inhibitor)
- NUDT3 (nudix hydrolase 3)
- ENOX2 (ecto-NOX disulfide-thiol exchanger 2)
- ZNF248 (zinc finger protein 248)
